Mesulergine
Homo sapiens, DSigDB

Evidence: Therapeutic Target Database

Inhibitor (4):
- HTR3A (5-hydroxytryptamine receptor 3A)
- HTR7 (5-hydroxytryptamine receptor 7)
- ADORA3 (adenosine A3 receptor)
- HTR3B (5-hydroxytryptamine receptor 3B)
